AGG codon-amino acid adaptor activity
Candida albicans SC5314, Gene Ontology annotations

A triplet codon-amino acid adaptor activity that recognizes an AGG codon.

Identifier: GO:0033448
Parent terms: is a triplet codon-amino acid adaptor activity
Aspect: molecular function
Evidence codes: ISM sequence model

Genes annotated directly (1):
- tR(CCU)1 (tRNA-Arg): enables, ISM PMID:9023104
